Dihydrobiopterin
Homo sapiens, Harmonizome dataset HMDB Metabolites of Enzymes

Link: http://www.hmdb.ca/metabolites/HMDB00038
Set type: metabolite
Association: protein-metabolite associations by manual literature curation
Measurement: association by literature curation

Genes (11):
AGMO DHFR NOS1 NOS3 PCBD1 PCBD2 QDPR SPR TH TPH1 TYR
